# response to parathyroid hormone

Organism: Mus musculus
Source: Gene Ontology annotations
Aspect: biological process
Evidence codes: IDA direct assay; IEA electronic annotation; ISO sequence orthology

Any process that results in a change in state or activity of a cell or an organism (in terms of movement, secretion, enzyme production, gene expression, etc.) as a result of a parathyroid hormone stimulus.

Genes annotated directly (4):
- Pth (parathyroid hormone): involved in, IEA
- Itga2 (integrin alpha 2): involved in, IEA
- Cited1 (Cbp/p300-interacting transactivator with Glu/Asp-rich carboxy-terminal domain 1): involved in, IDA PMID:18187554
- Gnas (GNAS complex locus): involved in, ISO; IEA

Further genes annotated to more specific terms (7):
Prkaca, Mef2c, Phex, Wnt10b, Fos, Kat2b, Sost

Identifier: GO:0071107
Synonyms: response to parathyroid hormone stimulus
Parent terms: is a response to hormone
Child terms with annotated genes: cellular response to parathyroid hormone stimulus (7)
